# fibromyalgia

Organism: Homo sapiens
Source: Rat Genome Database disease ontology annotations
Evidence codes: IAGP association of genotype and phenotype; IEP expression pattern

A syndrome that is is characterized by chronic widespread musculoskeletal pain, fatigue, sleep disturbances, cognitive dysfunction and depression.

Genes annotated directly (4):
- COMT (catechol-O-methyltransferase): severity, IAGP PMID:24762091
- CAT (catalase): IEP PMID:22532869
- CCL2 (C-C motif chemokine ligand 2): IEP PMID:19924498
- IL1RN (interleukin 1 receptor antagonist): severity, IEP PMID:10341365

Further genes annotated to more specific terms (14):
VDR C3 TNFRSF13B PSMB8 HAVCR2 SERPINA1 HLA-B IKBKG TNF CFB OTULIN DOCK11 GSTM1 LTA

Identifier: DOID:631
Synonyms: Diffuse Myofascial Pain Syndrome; fibromyalgia-fibromyositis syndrome; Fibromyalgias; Fibrositis; Muscular Rheumatism; Primary Fibromyalgia
Parent terms: is a muscular disease; is a rheumatic disease; is a syndrome; is a myositis
Child terms with annotated genes: panniculitis (14)
